Phenotype: succinate dehydrogenase activity
Species: Danio rerio
Database: ZFIN single-gene phenotypes, by affected structure or process
Description: Catalysis of the reaction: succinate + acceptor = fumarate + reduced acceptor.
Identifier: GO:0000104
Synonyms: fumarate dehydrogenase activity; fumarate reductase activity; succinate oxidoreductase activity; succinic acid dehydrogenase activity; succinodehydrogenase activity; succinyl dehydrogenase activity
Parent terms: is a oxidoreductase activity, acting on the CH-CH group of donors
Aspect: molecular function

Genes whose perturbation gives this phenotype (1):
- trap1 (TNF receptor-associated protein 1): (increased occurrence) trap1<zf3519/zf3519> (TU) ZDB-PUB-210504-5; (increased occurrence) AB + MO1-trap1 ZDB-PUB-200423-8
